Organism: Homo sapiens
Source: Gene Ontology annotations
Aspect: biological process
Evidence codes: IDA direct assay; IEA electronic annotation; IMP mutant phenotype; ISS sequence or structural similarity

Genes annotated directly (8):
- MIR27B (microRNA 27b): involved in, IDA (has input PPARG; occurs in pulmonary artery endothelial cell) PMID:25795136
- ASXL1 (ASXL transcriptional regulator 1): involved in, ISS
- PLIN5 (perilipin 5): involved in, ISS; IEA
- MIR34A (microRNA 34a): involved in, IMP (has input PPARA; occurs in hepatocyte) PMID:26330104
- STUB1 (STIP1 homology and U-box containing protein 1): involved in, ISS; IEA
- TWIST1 (twist family bHLH transcription factor 1): involved in, ISS (occurs in brown adipose tissue); IEA
- PAQR3 (progestin and adipoQ receptor family member 3): involved in, ISS; IEA
- HUWE1 (HECT, UBA and WWE domain containing E3 ubiquitin protein ligase 1): involved in, ISS

GO term: negative regulation of peroxisome proliferator activated receptor signaling pathway
Any process that stops, prevents, or reduces the frequency, rate or extent of the peroxisome proliferator activated receptor signaling pathway.
Identifier: GO:0035359
Synonyms: negative regulation of peroxisome proliferator activated receptor signalling pathway; negative regulation of peroxisome proliferator-activated receptor signaling pathway; negative regulation of PPAR signaling pathway
Parent terms: is a regulation of peroxisome proliferator activated receptor signaling pathway; is a negative regulation of intracellular signal transduction
Regulates: negatively regulates peroxisome proliferator activated receptor signaling pathway
